GO term: positive regulation of melanosome transport
Species: Mus musculus
Database: Gene Ontology annotations
Description: Any process that activates or increases the frequency, rate or extent of melanosome transport.
Identifier: GO:1902910
Synonyms: up regulation of melanosome transport; up-regulation of melanosome transport; upregulation of melanosome transport
Parent terms: is a positive regulation of cellular process; is a positive regulation of transport; is a regulation of melanosome transport
Regulates: positively regulates melanosome transport
Aspect: biological process
Evidence codes: ISO sequence orthology

Genes annotated directly (1):
- Cdh3 (cadherin 3): involved in, ISO
